Influenza A virus (A/goose/Guangdong/1/1996(H5N1)): curated Gene Ontology annotations
Source: UniProt-GOA
Evidence codes: IPI physical interaction; ISS sequence or structural similarity

identical protein binding (molecular function, GO:0042802)
- PB1 (RNA-directed RNA polymerase catalytic subunit): enables, IPI with UniProtKB:Q9Q0V0 PMID:23279951

protein binding (molecular function, GO:0005515)
- PA (Polymerase acidic protein): enables, IPI with UniProtKB:Q9Q0V0 PMID:18615018
- PB2 (PB2-S1): enables, IPI with UniProtKB:Q9Q0V0 PMID:23279951
- PB1: enables, IPI with UniProtKB:Q9Q0U9 PMID:18615018; enables, IPI with UniProtKB:Q9Q0V1 PMID:23279951

host cell cytoplasm (cellular component, GO:0030430)
- PA: located in, ISS

host cell mitochondrion (cellular component, GO:0033650)
- PB2: located in, ISS

host cell nucleus (cellular component, GO:0042025)
- PA: located in, ISS
